REACTOME_ORGANIC_ANION_TRANSPORT_BY_SLC22_TRANSPORTERS
Homo sapiens, MSigDB 2026.2.Hs, Reactome pathways

Organic anion transport by SLC22 transporters

Exact source: R-HSA-561048

Members (5):
- SLC22A12 (solute carrier family 22 member 12)
- SLC22A6 (solute carrier family 22 member 6)
- SLC22A7 (solute carrier family 22 member 7)
- SLC22A8 (solute carrier family 22 member 8)
- SLC22A11 (solute carrier family 22 member 11)
